Organism: Homo sapiens
Source: Enrichr library Rare Diseases AutoRIF ARCHS4 Predictions
Set type: genes associated with a disease
Resource: https://amp.pharm.mssm.edu/geneshot/

Genes (200):
SDF4, TRAM2, SRPRA, EPAS1, SETD7, LOXL2, PAH, AKT1S1, GALNT10, PDIA4, ACTN4, TSPAN4, C1S, SHB, TBC1D9B, RAB35, ISY1-RAB43, ZDHHC5, SNX33, SPSB1, ACO1, TUBB6, NAGLU, INF2, KDELR2,
MAPKAPK2, CHPF, TLN1, GALNT2, GAA, UBTD1, APOC4-APOC2, MAPKAP1, C1R, ERGIC1, GNG12, EHD2, CRTAP, NPLOC4, CAVIN1, DLST, NOMO1, FRMD6, MYO1B, DNASE1L1, ITGB5, UPF1, RPN1, CENPB, RHOC,
APH1A, C4A, SLC12A4, KIF1C, ILRUN, FURIN, RRBP1, TFE3, ATP2A2, MYH9, FN1, PARVA, TIMP2, CAPNS1, POFUT1, NFE2L1, TAOK2, FGFRL1, OSGIN1, TRAM1, RRAS, TGFBR2, ACTN1, UBE3C, CTNNA1,
SRXN1, OSMR, STEAP3, TNFRSF12A, PKM, ZDHHC7, SUPT6H, TXNRD1, AKT1, CRIM1, RAB11FIP5, MICAL2, APLP2, TMBIM1, IL13RA1, UBE2Z, GPR107, SHC1, ATRN, CALR, PVR, TSKU, PLEKHM2, H6PD, MYO1C,
WDR1, SEC16A, COPG1, PACSIN2, CYFIP1, ANXA11, SPR, CLPTM1, PLOD1, BLTP2, GANAB, ALDH4A1, CNOT12, PIEZO1, NUCB1, PXDC1, P4HB, CDC42BPB, TGOLN2, ITGB1, LRP1, SLC39A14, GBF1, CAPN2, NDST1,
LRP10, NOP9, TAGLN, MGAT4B, CSRP1, MAT1A, TMEM127, FAM120A, PLXNB2, LAMP1, NOMO2, LRRC59, ATP13A3, HEXB, LMNA, CUEDC1, ASPH, CPB2, FLNB, TMEM63B, LAMC1, INPPL1, CERS2, RXRA, POR,
LASP1, TMEM214, TMED9, SLC16A3, TPM4, TPD52L2, BPNT2, FNDC3B, EIF4G1, FLNA, SQSTM1, CTSA, LAMB2, CDC42EP1, CD151, LRP5, SZRD1, CHPF2, SMG5, MYOF, TPM2, SEC61A1, ANKRD52, FLII, CLTC,
GRINA, BCL9L, NIBAN2, GRN, MGAT1, MMP14, CLIC4, NOMO3, GNS, SLC39A7, TMEM184B, ADAM9, ADIPOR2, TEAD1, MOGS, PLOD2, ANO6, SLC4A2, RAB5C, TNS3, EPHX1, SURF4, HDLBP, IGF2R, RAD23B

Set: Corneal dystrophy Avellino type
